Organism: Homo sapiens
Source: Harmonizome dataset CCLE Cell Line Gene Mutation Profiles
Set type: cell line
Association: gene-cell line associations by mutation of gene in cell line
Measurement: gene mutation by hybrid capture sequencing

Genes (82):
- ADAM17 (ADAM metallopeptidase domain 17)
- ADAM28 (ADAM metallopeptidase domain 28)
- ADGRG4 (adhesion G protein-coupled receptor G4)
- AKAP12 (A-kinase anchoring protein 12)
- AKAP9 (A-kinase anchoring protein 9)
- ALPK2 (alpha kinase 2)
- ASPH (aspartate beta-hydroxylase)
- ATR (ATR checkpoint kinase)
- BCL11B (BCL11 transcription factor B)
- CACNB2 (calcium voltage-gated channel auxiliary subunit beta 2)
- CDH1 (cadherin 1)
- CDH2 (cadherin 2)
- CDK11B (cyclin dependent kinase 11B)
- CLK1 (CDC like kinase 1)
- CLTCL1 (clathrin heavy chain like 1)
- CREB3L2 (cAMP responsive element binding protein 3 like 2)
- CTBP2 (C-terminal binding protein 2)
- CXCL12 (C-X-C motif chemokine ligand 12)
- CYP3A4 (cytochrome P450 family 3 subfamily A member 4)
- DACH1 (dachshund family transcription factor 1)
- DDR2 (discoidin domain receptor tyrosine kinase 2)
- DICER1 (dicer 1, ribonuclease III)
- DLL4 (delta like canonical Notch ligand 4)
- EIF3A (eukaryotic translation initiation factor 3 subunit A)
- EIF4E (eukaryotic translation initiation factor 4E)
- EIF4G1 (eukaryotic translation initiation factor 4 gamma 1)
- EP300 (EP300 lysine acetyltransferase)
- EPHB2 (EPH receptor B2)
- ERCC6 (ERCC excision repair 6, chromatin remodeling factor)
- ERG (ETS transcription factor ERG)
- FGFR3 (fibroblast growth factor receptor 3)
- FLI1 (Fli-1 proto-oncogene, ETS transcription factor)
- FLNA (filamin A)
- FMN2 (formin 2)
- FN1 (fibronectin 1)
- GRIA3 (glutamate ionotropic receptor AMPA type subunit 3)
- GUCY2C (guanylate cyclase 2C)
- HIF1A (hypoxia inducible factor 1 subunit alpha)
- HNF1A (HNF1 homeobox A)
- ILK (integrin linked kinase)
- INHBA (inhibin subunit beta A)
- ITPR2 (inositol 1,4,5-trisphosphate receptor type 2)
- KAT6B (lysine acetyltransferase 6B)
- KLK7 (kallikrein related peptidase 7)
- KMT2C (lysine methyltransferase 2C)
- MAF (MAF bZIP transcription factor)
- MAML3 (mastermind like transcriptional coactivator 3)
- MAP3K1 (mitogen-activated protein kinase kinase kinase 1)
- MAP3K20 (mitogen-activated protein kinase kinase kinase 20)
- MAP3K6 (mitogen-activated protein kinase kinase kinase 6)
- MAPKAPK3 (MAPK activated protein kinase 3)
- MAPKBP1 (mitogen-activated protein kinase binding protein 1)
- MCM3AP-AS1 (MCM3AP antisense RNA 1)
- MECOM (MDS1 and EVI1 complex locus)
- NCAM1 (neural cell adhesion molecule 1)
- NCAPD3 (non-SMC condensin II complex subunit D3)
- NEK3 (NIMA related kinase 3)
- NFIA (nuclear factor I A)
- NPM1 (nucleophosmin 1)
- NPR1 (natriuretic peptide receptor 1)
- NR1H2 (nuclear receptor subfamily 1 group H member 2)
- NUP214 (nucleoporin 214)
- PDE4DIP (phosphodiesterase 4D interacting protein)
- PGR (progesterone receptor)
- PIK3C2G (phosphatidylinositol-4-phosphate 3-kinase catalytic subunit type 2 gamma)
- PRKCA (protein kinase C alpha)
- PRKDC (protein kinase, DNA-activated, catalytic subunit)
- PTPRC (protein tyrosine phosphatase receptor type C)
- RBPJ (recombination signal binding protein for immunoglobulin kappa J region)
- RPS6KA5 (ribosomal protein S6 kinase A5)
- RUNX2 (RUNX family transcription factor 2)
- SLC6A8 (solute carrier family 6 member 8)
- SMAD2 (SMAD family member 2)
- STK25 (serine/threonine kinase 25)
- STK31 (serine/threonine kinase 31)
- STK32A (serine/threonine kinase 32A)
- TLK1 (tousled like kinase 1)
- TMEM123 (transmembrane protein 123)
- TP53 (tumor protein p53)
- TRIM33 (tripartite motif containing 33)
- VEGFC (vascular endothelial growth factor C)
- WEE1 (WEE1 G2 checkpoint kinase)

Gene list: SCC15
Human tongue squamous cell carcinoma cell line. (BRENDA Tissue and Enzyme Source Ontology, BTO_0005102)
